# CES3

Organism: Homo sapiens
Source: Harmonizome dataset Pathway Commons Protein-Protein Interactions
Set type: interacting protein
Association: protein-protein associations from low-throughput or high-throughput protein-protein interaction data
Measurement: association by data aggregation

carboxylesterase 3. This gene encodes a member of the carboxylesterase large family. The family members are responsible for the hydrolysis or transesterification of various xenobiotics, such as cocaine and heroin, and endogenous substrates with ester, thioester, or amide bonds. They may participate in fatty acyl and cholesterol ester metabolism, and may play a role in the blood-brain barrier system. This gene is expressed in several tissues, particularly in colon, trachea and in brain, and the protein participates in colon and neural drug metabolism. Multiple alternatively spliced transcript variants encoding distinct isoforms have been reported, but the biological validity and/or full-length nature of some variants have not been determined.[provided by RefSeq, Jun 2010] (NCBI Entrez Gene Database, 23491)

Genes (1):
- BMPR2 (bone morphogenetic protein receptor type 2)

Link: http://www.ncbi.nlm.nih.gov/gene/23491
